Spastic Cerebral Palsy
Homo sapiens, Harmonizome dataset DisGeNET Gene-Disease Associations

A cerebral palsy that is caused by damage in the outer layer of the brain, the cerebral cortex, which results in increased tone, or tension, in a muscle causing abnormal movements. (Human Disease Ontology, DOID_0050669)

Link: https://www.disgenet.org/browser/0/1/0/C0338596
Set type: disease
Association: gene-disease associations curated from genetic association studies
Measurement: genetic association by data aggregation from genome-wide association and other genetic association studies

Genes (13):
RIN2, POMC, NOS1, TLR4, MARCKS, IL18, GLUL, TTN, IGF1, DMRT3, PTGS2, VEGFA, VANGL2
